Organism: Candida albicans SC5314
Source: Gene Ontology annotations
Aspect: biological process
Evidence codes: IBA biological aspect of ancestor; IMP mutant phenotype

Genes annotated directly (3):
- CAALFM_C105120WA (amino acid transporter): involved in, IBA
- MYO5 (myosin 5): acts upstream of or within, IMP PMID:18974864
- CHC1 (clathrin heavy chain): involved in, IBA

Further genes annotated to more specific terms (9):
APM4, BZZ1, CAALFM_C107590CA, CAALFM_C400590CA, CLC1, FGR32, HOF1, PGA10, RBT5

GO term: receptor-mediated endocytosis
An endocytosis process in which cell surface receptors ensure specificity of transport. A specific receptor on the cell surface binds tightly to the extracellular macromolecule (the ligand) that it recognizes; the plasma-membrane region containing the receptor-ligand complex then undergoes endocytosis, forming a transport vesicle containing the receptor-ligand complex and excluding most other plasma-membrane proteins. Receptor-mediated endocytosis generally occurs via clathrin-coated pits and vesicles.
Identifier: GO:0006898
Synonyms: receptor mediated endocytosis
Parent terms: is a endocytosis; is a vesicle-mediated transport
Child terms with annotated genes: endocytic hemoglobin import into cell (2); clathrin-dependent endocytosis (7)
